negative regulation of DNA replication
Macaca mulatta, Gene Ontology annotations

Any process that stops, prevents, or reduces the frequency, rate or extent of DNA replication.

Identifier: GO:0008156
Synonyms: down regulation of DNA replication; down-regulation of DNA replication; downregulation of DNA replication
Parent terms: is a regulation of DNA replication; is a negative regulation of DNA metabolic process
Regulates: negatively regulates DNA replication
Child terms with annotated genes: negative regulation of DNA-templated DNA replication (7)
Aspect: biological process
Evidence codes: IEA electronic annotation

Genes annotated directly: involved in, IEA (9):
- RAD17 (RAD17 checkpoint clamp loader component)
- GTPBP4 (GTP binding protein 4)
- TERF1 (telomeric repeat binding factor 1)
- PDS5A (PDS5 cohesin associated factor A)
- WAPL (WAPL cohesin release factor)
- GMNN (geminin DNA replication inhibitor)
- ATR (ATR serine/threonine kinase)
- ENPP7 (ectonucleotide pyrophosphatase/phosphodiesterase 7)
- TSPYL2 (TSPY like 2)

Further genes annotated to more specific terms (6):
CDT1 DYNLL1 FBXO5 LIG3 TIMELESS TIPIN
